TG(20:5(5Z,8Z,11Z,14Z,17Z)/16:0/o-18:0)
Homo sapiens, Harmonizome dataset HMDB Metabolites of Enzymes

Link: http://www.hmdb.ca/metabolites/HMDB55696
Set type: metabolite
Association: protein-metabolite associations by manual literature curation
Measurement: association by literature curation

Genes (34):
APOA5, APOA1, CES1, CPT1B, APOE, PLB1, LIPA, PNLIPRP2, CPT2, PNLIP, MTTP, PNLIPRP1, PNPLA4, CETP, DGAT2, APOC3, CEL, SLC27A1, LIPC, LIPF, MOGAT1, P4HB, PNPLA3, CD36, APOB,
APOA4, MOGAT3, DGAT1, LPL, MGLL, LIPE, MOGAT2, CPT1A, LIPG
